Curated Gene Ontology annotations of one organism
Evidence codes: ISS sequence or structural similarity

cytoplasmic translation (biological process, GO:0002181)
- RpS23 (Small ribosomal subunit protein uS12): involved in, ISS
- RpS28 (Small ribosomal subunit protein eS28): involved in, ISS

cytoplasm (cellular component, GO:0005737)
- RpS23: located in, ISS
- RpS28: located in, ISS

cytoplasmic side of rough endoplasmic reticulum membrane (cellular component, GO:0098556)
- RpS28: located in, ISS

cytosolic small ribosomal subunit (cellular component, GO:0022627)
- RpS23: part of, ISS
- RpS28: part of, ISS

ribosome (cellular component, GO:0005840)
- RpS28: part of, ISS

rough endoplasmic reticulum (cellular component, GO:0005791)
- RpS23: located in, ISS
- RpS28: located in, ISS

Organism: Papilio dardanus
